# aminoacyl-tRNA ligase activity

Organism: Homo sapiens
Source: Gene Ontology annotations
Aspect: molecular function
Evidence codes: IEA electronic annotation

Catalysis of the formation of aminoacyl-tRNA from ATP, amino acid, and tRNA with the release of diphosphate and AMP.

Genes annotated directly: enables, IEA (38):
CARS1, QARS1, FARSA, HARS1, DALRD3, YARS1, VARS1, TARS3, RARS1, DARS1, EPRS1, IARS1, LARS2, IARS2, AARS1, CARS2, AARSD1, AARS2, NARS1, FARS2, GARS1, MARS2, WARS1, PARS2, SARS2,
DARS2, TARS2, LARS1, WARS2, SARS1, VARS2, EARS2, KARS1, YARS2, RARS2, NARS2, MARS1, TARS1

Further genes annotated to more specific terms (3):
HARS2, LRRC47, FARSB

Identifier: GO:0004812
Synonyms: aminoacyl-tRNA synthetase activity
Parent terms: is a ligase activity, forming carbon-oxygen bonds; is a catalytic activity, acting on a tRNA
Child terms with annotated genes: alanine-tRNA ligase activity (3); arginine-tRNA ligase activity (3); aspartate-tRNA ligase activity (2); asparagine-tRNA ligase activity (2); cysteine-tRNA ligase activity (2); glutamate-tRNA ligase activity (2); glutamine-tRNA ligase activity (2); glycine-tRNA ligase activity (1); histidine-tRNA ligase activity (2); isoleucine-tRNA ligase activity (2); leucine-tRNA ligase activity (2); lysine-tRNA ligase activity (1); methionine-tRNA ligase activity (2); phenylalanine-tRNA ligase activity (4); proline-tRNA ligase activity (2); serine-tRNA ligase activity (2); threonine-tRNA ligase activity (3); tryptophan-tRNA ligase activity (2); tyrosine-tRNA ligase activity (2); valine-tRNA ligase activity (2); aspartate-tRNA(Asn) ligase activity (1); glutamate-tRNA(Gln) ligase activity (1); selenocysteine-tRNA ligase activity (1)
